Organism: Candida albicans SC5314
Source: Gene Ontology annotations
Aspect: biological process
Evidence codes: IBA biological aspect of ancestor; IC inferred by curator; IEA electronic annotation; ISS sequence or structural similarity; NAS non-traceable author statement

Genes annotated directly (3):
- CPA1 (carbamoyl-phosphate synthase (glutamine-hydrolyzing)): acts upstream of or within, IEA
- PRS1 (ribose phosphate diphosphokinase subunit): acts upstream of or within, ISS PMID:8553701
- URA1 (dihydroorotate dehydrogenase): acts upstream of or within, IC PMID:16774642; NAS PMID:16774642 | involved in, IBA

Genes annotated directly: involved in, IBA (4):
URA2, URA3, URA4, URA5

GO term: 'de novo' pyrimidine nucleobase biosynthetic process
The chemical reactions and pathways resulting in the formation of pyrimidine nucleobases, 1,3-diazine, organic nitrogenous bases, beginning with the synthesis of a pyrimidine ring from simpler precursors.
Identifier: GO:0006207
Synonyms: 'de novo' pyrimidine base anabolism; 'de novo' pyrimidine base biosynthesis; 'de novo' pyrimidine base biosynthetic process; 'de novo' pyrimidine base formation; 'de novo' pyrimidine base synthesis
Parent terms: is a pyrimidine nucleobase biosynthetic process
